Transcription factor: MSC (musculin)
Species: Homo sapiens
Database: ChEA3 tissue library, circulatory
Content: genes co-expressed with the factor in samples of this tissue

Co-expressed genes (300):
COL16A1, UST, LGALS3BP, GPR176, DACT1, COL1A2, LOXL1, LARP6, ALDH1L2, MACROH2A2, MEIS3, GSDME, TEAD3, ORMDL3, EMILIN1, ARHGEF25, MXRA8, CACNG7, VDR, CREB3L1, HDDC2, PTGIS, ADAMTS2, PRR16, ARNT2,
TNS3, DEPTOR, TAGLN, TPBG, COL1A1, SV2A, KCTD11, TM6SF2, HEG1, ITGBL1, COL6A2, PKDCC, RP11-29H23.5, SNX24, SELENOM, INHA, CHPF, B3GNT9, RECK, C1orf198, PID1, HEPH, GATA6, COPZ2, ARHGEF40,
ITM2C, C1QTNF1, SMIM10L2B, CFB, GLI2, ADAMTS12, SIPA1L1, CD200, PDLIM2, HAPLN4, CDH2, L3HYPDH, ACOX2, DIPK1A, MRC2, CCDC80, RTL3, FKBP10, SEMA3C, FKBP9, TPST1, HERPUD1, BRSK1, VASN, THBS2,
MXRA7, CHAC1, FBN1, SLC2A10, P4HA1, FRMPD4, SYNC, GRAMD2B, ATP6V1B1, RP11-48O20.5, ACO1, CCDC89, EFEMP2, STRADB, STC2, C22orf46P, EDIL3, MFAP5, NXPH4, ZNF404, SERPINE2, ALDOC, OSMR, AVEN, ARL4D,
ADM2, TGFBI, SEZ6L2, NIPA1, FGF11, ALDH3B1, TSHZ3, PCDHGB5, LMO4, MRAS, SLC13A3, ELOVL3, B4GALT4, C3, NR3C1, NNMT, SFRP4, ZKSCAN7, CLEC11A, CPS1, GLT8D2, FZD7, SNX33, ATP6AP2, TSKS,
PRKD1, CERCAM, IGFBP6, CMKLR2, ASNS, B4GALT1, GFPT2, GLIS3, CARS1, COL5A2, COL6A1, PPIEL, JDP2, OLFML3, TPM2, ASS1, FAS, KDELR3, FAM162A, FEZ1, RAB7B, PHGDH, NPTN, GGT7, CTIF,
PCK2, DENND2B, C1S, CCDC8, ANKRD13A, COL3A1, SGCE, NFIX, ADGRB2, SLC39A6, P4HA2, CEMIP, SLC6A9, ATP2C1, ZFHX4, COL6A3, CA12, RAB31, PRKCI, IL6, BDNF, FAM168A, DRAM1, NDFIP2, BAG2,
JKAMP, LOXL3, HLCS, LRP12, SERPINH1, LMO7, NRBF2, CNTNAP1, LIMA1, ASB1, SHOX2, GARS1, SLC35B3, MTHFD2, JRKL, STBD1, TMEM198, PCOLCE, DERL1, CYB5R2, BHLHE41, C1R, FZD2, MPZL1, FAP,
CCL2, MAP6, CDK14, LPAR1, UNC5B, PTGS1, ASPHD1, ADCY7, NFKBIZ, PSAT1, ECM1, TBL2, MAGEF1, C3orf18, LURAP1L, RCN3, ADH5, DHRS3, VLDLR, UMAD1, OSCAR, DORIP1, ERLEC1, CCDC136, MAP1A,
BST1, CFAP300, PGM1, TSEN15, REXO2, PKD2, DEPDC7, GPC6, EPDR1, IFI27L2, TUSC3, SH2D4A, DNAI3, ZC3H12A, URI1, ITGA11, IFNWP19, C11orf24, FSTL1, EXT1, STAMBP, RAB32, PAPPA, FGF2, ARL1,
SMARCD3, RNF112, INHBE, IL1R1, CLDN12, NPY4R2, MID1IP1, CLMP, CALU, SUGCT, NTNG2, DOK4, RAP2CP1, NGF, PPFIBP2, MFF, EVC, AKT2, GMPPA, THY1, ZHX3, MFGE8, SHISAL1, PJA1, RAB23,
WNK4, NEK7, EPHB3, CBR1, RP11-495P10.9, AGA, TMEM117, EPS8L2, SHC3, EDA2R, BNIP3, SSC5D, CYB561A3, SLC16A2, SPATA9, CDH11, DDR2, HPS5, SYDE1, BICC1, CLIP4, SGPP1, SH3BP1, RP11-301M17.1, UBE2E2
